# CCDC18-AS1

Organism: Homo sapiens
Source: Enrichr library lncHUB lncRNA Co-Expression
Set type: genes whose expression correlates most with the named gene across public RNA-seq samples
Resource: https://amp.pharm.mssm.edu/lnchub/

Genes (100):
AGAP5, AGO3, AGO4, ANKAR, ANKRD36, ANKRD36B, ARL17A, ARL17B, ARRDC5, ATG16L2, ATXN3, BTAF1, BTBD18, C11orf21, C2orf92, CARD8, CARF, CATSPER2, CCDC200, CCNL1, CNTRL, DDX17, DMTF1, DNAH1, DNHD1,
EBLN2, FAM186B, FAM229A, FNBP4, GAB3, GOLGA8H, GOLGA8K, GOLGA8N, GOLGA8O, GOLGA8Q, GOLGA8R, GOLGA8T, HNRNPH1, INO80D, KANSL1, LENG8, LRRC37A, LRRC37A2, LUC7L3, MDM4, MSH5, N4BP2L2, NFE2, NKTR, NPIPB13,
NPIPB2, NPIPB3, NPIPB4, NPIPB5, NPIPB6, NPIPB8, NPIPB9, NR2C2, NUTM2G, OGT, PAN3, PARVG, PNISR, POLG2, RBM33, RBM5, RGL4, RNPC3, RSKR, RSRP1, S100PBP, SEC31B, SPDYE1, SPDYE16, SPDYE2,
SPDYE21, SPDYE2B, SPDYE5, SPDYE6, SPDYE9, SPN, SREK1, SRSF11, TAS2R5, TEX52, TNRC6B, TRIM66, TRMT13, TSSK3, TSSK4, TTLL3, TUT4, WDR27, ZMYM6, ZNF141, ZNF169, ZNF26, ZNF333, ZNF852, ZRANB2
